# pgh2

Organism: Homo sapiens
Source: Harmonizome dataset GeneRIF Biological Term Annotations
Set type: biological term
Association: gene-biological term associations from literature-supported statements describing functions of genes
Measurement: association by literature curation

Genes (8):
ABCB1 AKR1C3 NFKB1 PTGDR2 PTGES PTGS2 SLCO2A1 TBXAS1
